# Interleukin-17 signaling

Organism: Homo sapiens
Source: miEAA, miRPathDB Reactome mature

microRNAs (34):
- hsa-miR-1178-3p
- hsa-miR-125a-5p
- hsa-miR-135b-5p
- hsa-miR-138-5p
- hsa-miR-139-5p
- hsa-miR-145-5p
- hsa-miR-146a-5p
- hsa-miR-146b-5p
- hsa-miR-15a-5p
- hsa-miR-15b-5p
- hsa-miR-185-5p
- hsa-miR-200b-3p
- hsa-miR-2054
- hsa-miR-21-5p
- hsa-miR-2114-5p
- hsa-miR-214-3p
- hsa-miR-320b
- hsa-miR-451a
- hsa-miR-493-3p
- hsa-miR-550a-3p
- hsa-miR-5696
- hsa-miR-579-3p
- hsa-miR-584-5p
- hsa-miR-624-5p
- hsa-miR-6510-5p
- hsa-miR-664b-3p
- hsa-miR-668-3p
- hsa-miR-6716-5p
- hsa-miR-6760-5p
- hsa-miR-6853-5p
- hsa-miR-6856-5p
- hsa-miR-7973
- hsa-miR-892b
- hsa-miR-9-3p
